negative regulation of mast cell cytokine production (GO:0032764)
Mus musculus, miEAA, GO Annotations indirect mature

microRNAs (10):
- mmu-miR-24-3p
- mmu-miR-34a-5p
- mmu-miR-712-5p
- mmu-miR-127-3p
- mmu-miR-34c-5p
- mmu-miR-26a-5p
- mmu-miR-3084-3p
- mmu-miR-205-5p
- mmu-miR-9-5p
- mmu-miR-34b-5p
